Organism: Homo sapiens
Source: miEAA, NPInter precursor

microRNAs (1):
- hsa-mir-107

microRNA set: POGLUT1
